Organism: Homo sapiens
Source: Harmonizome dataset GO Biological Process Annotations 2015
Set type: biological process

Genes (103):
ATG3, TBC1D5, CYLD, PLK2, TBC1D8, CHMP1A, CHMP4B, EVI5, TBC1D14, SGSM3, STX18, STAM, TBC1D30, TPR, IFT88, RAB7A, ARHGEF5, SDC4, CPAP, IFT140, NPM1, RAB33A, TBC1D21, VPS4B, CDK5RAP2,
CNOT6, CHMP4A, ATG5, SPICE1, TSG101, HCK, HAP1, TBC1D10B, PLK1, RALB, EDN1, PROX1, USP6NL, TBC1D2, TBC1D10A, TBC1D22B, TBC1D17, VDAC3, RABGAP1, CNOT6L, ATXN2L, RAB33B, CHMP1B, TBC1D1, FUZ,
ODAD3, IL5, ELAPOR1, TBC1D16, SCFD1, RAB1B, BMP10, RNF4, CEP76, PATL2, CNOT2, IFT20, KIF9, PDCD6IP, CHMP2B, CHMP4C, TBC1D9B, PAN3, TNF, AMBRA1, TBC1D19, LCP1, CEP295, HDAC2, TRIM37,
CNOT1, TBC1D7, SRC, TBC1D15, CSF2, EVI5L, SDCBP, TBC1D13, PINK1, MEF2C, CHMP2A, SDC1, ATXN2, MYLK3, CAPG, TBC1D2B, SENP6, CHMP5, GSN, CAV3, BRCA1, BBS4, PLK4, TBC1D22A, RNF5,
TBC1D24, TBC1D20, TBC1D10C

Gene list: regulation of organelle assembly
Any process that modulates the frequency, rate or extent of organelle assembly. (Gene Ontology, GO_1902115)
Link: http://amigo.geneontology.org/amigo/term/GO:1902115
